COV644
Homo sapiens, Harmonizome dataset Achilles Cell Line Gene Essentiality Profiles

cell line derived from ovary (Cancer Cell Line Encyclopedia)

Set type: cell line
Association: gene-cell line associations by sensitivity of cell line to gene knockdown
Measurement: relative cell proliferation

Increased fitness (144):
FBXO34, MSC, ALG10B, G3BP2, PRDM12, CHD1, CASP5, NECTIN3, C14orf39, NFIC, IL6R, SCNN1G, ZNF684, TBXT, TOPORS, YWHAZ, ACAT1, AGPAT2, HASPIN, ZNF473, CAPN7, LOXL4, WSB2, SLC25A40, SNAPC4,
SLC28A1, FREM1, HSPA1A, OR4D11, RASSF3, ERP29, TGFBR1, NLN, ELAC2, EYS, ZNF571, ZNF468, TBP, DDX5, RNF25, CEBPA, PRKX, AGAP5, HOXC13, CHN2, PKHD1, KCTD7, SLC35E2B, IL18, CLK2,
PIAS3, HECW2, PDE4DIP, SFXN1, RB1CC1, TRIM41, ANKRD49, GRIN2B, GZMM, CCNG1, UBTF, ERCC8, KLF10, BCL2, CLIP1, RPL23A, CUL1, FOXI1, TIPE2, IFNGR1, VPS13B, BRSK1, PABPC1, SUGT1, CHRNA4,
BCL2L1, CRYBB1, APC, SATL1, SLC17A4, HLA-DMB, ZNF525, GRM5, COL5A2, S100A10, ADGRG6, CDX4, GLP2R, SPEN, CTPS2, TLE5, TAF13, HIPK1, MED1, GSK3A, CREG1, AGBL3, APEX1, CACNA1I, FBXO15,
ZNF701, SLITRK5, PGM5, ZNF845, PTRH2, CD1C, GPR27, WNK3, PMVK, ZNF12, BCAP29, TXNDC17, ZNF688, PECR, ZFP28, UBA2, CDKL4, MIB2, MAPK14, ACR, IL31RA, MAPRE2, MS4A2, VPREB1, CLXN,
PSMA6, ZNF436, IL7, ZNF702P, MAP2, SNAPC1, CLASP1, RAB3A, KRT73, GLRX2, SLC12A8, ANXA8L1, LIPE, OXSR1, CHST14, IL17RE, MOCS2, CUTC, HESX1

Decreased fitness (182):
EIF4B, NRF1, UIMC1, GPR107, EBP, ZNF766, RAB36, PRSS33, RARA, PPP3CA, TCF19, TRAFD1, ERG, ZNF248, SLCO4A1, KAT5, ZMAT2, HPGDS, SCUBE3, GPR146, NUDT6, PLXND1, PHPT1, SLC30A8, MS4A14,
MGAT2, DPP9, CDCA8, NME6, ATF7IP2, MAPKAPK2, BRD2, GRB10, VPS13D, CDO1, SPHK1, APOA5, YAP1, ADSL, ANK2, RHOG, BCL2L13, MVD, POLDIP3, UBL7, H2BW2, ARAP3, NAMPT, ATG4C, SOD3,
ATF2, ZNF773, EIF2B1, EMSY, PC, MFNG, MGMT, HABP2, DRC8, MTHFD2, TNFAIP8L2-SCNM1, AGAP3, HS6ST3, NRTN, ZNF624, DDX17, ERCC6, PTPN11, PMF1, APLP1, ZNF579, FHIT, BUB1B, EIF2S2, SLC35F2,
ZNF282, SRSF4, TSTD2, MPL, PKN3, ARPC5, ALG5, ATP5F1EP2, TRAPPC8, PCDHB5, ADPGK, MYH9, ARPC2, DCP1B, RBMXL1, THOC7, SUPT16H, TRPM4, SEPHS1, PACSIN1, DNAJC7, PLA2R1, AFF1, TFB1M, KLK15,
EIF4G1, OR8G5, ATP6V0E1, SP7, POLR1B, ZNF334, PABPN1, FOXD1, PLPPR3, IFNA4, NDUFV1, XYLT2, RBM47, OR3A3, BRCC3, TRAF4, NAA10, LAMA2, H3C11, IFT57, SHC1, MKX, PCDHGA11, IGF2, KLHL4,
PCDH17, CRK, SLC16A7, MRPS28, NDUFA11, ANK1, HRH2, ARPC1A, TMEM126B, GUK1, CARM1, EIF2B5, BBS1, ZBTB33, S1PR3, STRADA, NUP205, TUBG1, ZNF101, RNMT, EIF2B3, NUP160, PHOX2A, SULT1C2, NMRAL1,
LYZL1, LOC286297, ZNF143, CCL24, SNRPB2, ATIC, CLN8, KPNA3, PLOD3, AKAP10, UBE2G1, RBMX, NSF, USP34, INMT, PFAS, TEX30, RNPS1, RNH1, INS-IGF2, AKR7A2P1, GABRA3, GRK4, SOS2, KDM2A,
TCERG1L, PDPK1, CTSH, PDCD1LG2, SRP9, PCDHGB1, USO1
